# Kinome_2200

Organism: Homo sapiens
Source: DSigDB
Evidence: kinase inhibitor profiling, Roche panel

Targets (6):
- FLT3 (fms related receptor tyrosine kinase 3): Ki 0.794328 nM
- FLT4 (fms related receptor tyrosine kinase 4): Ki 0.316228 nM
- FLT1 (fms related receptor tyrosine kinase 1): Ki 0.0630957 nM
- KIT (KIT proto-oncogene, receptor tyrosine kinase): Ki 0.794328 nM
- CSF1R (colony stimulating factor 1 receptor): Ki 1.58489 nM
- KDR (kinase insert domain receptor): Ki 3.16228 nM
